regulation of protein modification process (GO:0031399)
Caenorhabditis elegans, WormEnrichr library GO Biological Process AutoRIF Predicted zscore

Set type: genes predicted for the term from their co-expression with genes already linked to it

Genes (200):
tres-1, swsn-7, atg-18, lin-26, memb-1, lgl-1, C52B9.8, C56E6.2, cam-1, hsf-1, epn-1, sax-3, F33E2.5, F59E12.9, chd-7, let-526, ZK829.9, inx-3, unc-61, coh-1, grk-1, daf-19, csk-1, sld-5, C06B8.7,
swsn-1, unc-84, alg-2, fbxc-40, dpy-22, flcn-1, T23F11.4, gei-4, lat-1, dpy-27, rnp-1, tol-1, mbk-2, aho-3, cst-1, cnt-2, hel-1, citk-1, hrpa-1, K10C3.4, nra-3, madf-2, cdl-1, F13C5.2, xpo-1,
F48F7.6, R09F10.3, mig-2, ZK484.3, daf-1, sdn-1, cash-1, mab-20, swan-2, syd-2, F54E7.9, T09B4.5, afd-1, EEED8.2, vab-1, pkn-1, swsn-4, C16H3.3, chd-1, lsy-12, sto-1, ceh-86, ash-2, swsn-3, W05H9.2,
jmjd-2, taf-3, egrh-3, F53B3.5, T28F4.1, mes-4, baz-2, C09E7.4, let-19, pig-1, lag-1, pbrm-1, htz-1, pqn-21, K04G7.1, panl-3, Y87G2A.18, Y48G1C.12, bed-2, gfl-1, Y57G11C.33, ced-4, hmp-1, ceh-58, egl-26,
pqn-80, egl-27, Y54G11A.9, dhhc-1, F46H5.4, T05H4.11, C33A11.2, F52D10.2, Y49A10A.2, tam-1, F36D4.5, sam-4, EEED8.15, sel-12, bed-1, hmg-1.2, C05E11.3, bet-2, ekl-4, cey-1, top-1, dsh-1, ing-3, Y119C1B.10, wnk-1,
inx-2, zfp-1, rbr-2, elof-1, mig-14, set-16, dpff-1, mvb-12, T02E9.5, sam-10, lin-66, gldi-4, nuaf-6, skr-21, cdc-25.2, kin-19, sur-2, miz-1, sup-17, F31A3.5, ain-2, noca-1, C06E1.1, lsy-22, fbxc-51,
cec-1, atg-5, let-607, cbp-1, epc-1, nhr-20, dpy-21, ebax-1, cks-1, spat-3, chdp-1, igcm-3, let-418, hmg-1.1, bet-1, cdc-14, jhdm-1, asd-1, F54D5.5, T26C12.3, mnp-1, his-72, hmr-1, F52G3.1, kal-1,
tcl-2, nfyb-1, bath-9, ccr-4, mrg-1, hcp-6, F59C12.3, tag-266, C05D9.7, C06A6.2, F20C5.6, mtm-3, M03D4.4, hst-6, nyn-2, exc-4, nrd-1, K04B12.2, ddr-2, Y37E11AM.2, eya-1, ceh-38, nova-1, F53H1.4, ceh-20
